Organism: Mus musculus (genes given as human orthologs)
Source: Harmonizome dataset MPO Gene-Phenotype Associations
Set type: phenotype
Association: gene-phenotype associations from phenotyping studies of knockout mice
Measurement: association by various assays depending on phenotype

Genes (28):
AIP, PRL, PRDM2, CXCR6, FOXO3, RET, PTCH1, MEN1, NF2, THRB, CDKN1B, SPTBN1, BUB1, HTATIP2, CDKN2A, POMC, CUL9, LIG4, NF1, CDKN2C, DRD2, PRKAR1A, RB1, HELQ, TP53,
SMARCB1, RINT1, MSH2

Set: increased nervous system tumor incidence
greater than the expected number of tumors originating in the nervous system in a given population in a given time period (Mammalian Phenotype Ontology, MP_0010281)
Link: http://www.informatics.jax.org/searches/Phat.cgi?id=MP:0010281
